Organism: Homo sapiens
Source: Enrichr library BioPlex 2017
Set type: proteins that physically interact with the named protein or belong to its complex
Resource: http://bioplex.hms.harvard.edu/

Genes (14):
HDGFL3, CDK14, CDK16, MANSC1, DHPS, CDK1, PPP2R3A, FEM1A, TDRD7, UNC45A, PFDN2, PPP2R5E, SUGP1, C12orf43

Gene set: CDK17
